Organism: Homo sapiens
Source: miEAA, miRPathDB GO Molecular function mature

microRNAs (1):
- hsa-miR-6884-3p

microRNA set: phosphatidylinositol-35-bisphosphate phosphatase activity
